Organism: Homo sapiens
Source: Harmonizome dataset CTD Gene-Chemical Interactions
Set type: chemical
Association: gene-chemical associations by manual literature curation
Measurement: association by literature curation

Genes (12):
- NFKB1 (nuclear factor kappa B subunit 1)
- RELA (RELA proto-oncogene, NF-kB subunit)
- SIRT1 (sirtuin 1)
- NFE2L2 (NFE2 like bZIP transcription factor 2)
- AKT1 (AKT serine/threonine kinase 1)
- PTTG1 (PTTG1 regulator of sister chromatid separation, securin)
- TNF (tumor necrosis factor)
- DIO2 (iodothyronine deiodinase 2)
- MMP9 (matrix metallopeptidase 9)
- PARP1 (poly(ADP-ribose) polymerase 1)
- CASP3 (caspase 3)
- HMOX1 (heme oxygenase 1)

Gene set: butein
A chalcone that is (E)-chalcone bearing four additional hydroxy substituents at positions 2', 3, 4 and 4'. (Chemical Entities of Biological Interest Ontology, CHEBI_3237)
Link: http://ctdbase.org/detail.go?type=chem&acc=C040918
